extracellular matrix-cell signaling
Bos taurus, Gene Ontology annotations

Any process that mediates the transfer of information between the extracellular matrix and a cell.

Identifier: GO:0035426
Synonyms: cell-extracellular matrix signalling; extracellular matrix-cell signalling
Parent terms: is a cell communication; is a signaling
Aspect: biological process
Evidence codes: IEA electronic annotation

Genes annotated directly (3):
- FER (FER tyrosine kinase): involved in, IEA
- LRP5 (LDL receptor related protein 5): involved in, IEA
- NDP (norrin cystine knot growth factor NDP): involved in, IEA
